Organism: Danio rerio
Source: ZFIN single-gene phenotypes, by affected structure or process
Aspect: biological process

Genes whose perturbation gives this phenotype (1):
- prrc1 (proline-rich coiled-coil 1): (disrupted) WT + MO1-prrc1 ZDB-PUB-080326-20

Further genes annotated to more specific terms (6):
tcf7l2, dot1l, pik3c3, mllt10, tert, ptbp1a

Phenotype: epithelial structure maintenance
A tissue homeostatic process required for the maintenance of epithelial structure.
Identifier: GO:0010669
Parent terms: is a tissue homeostasis
Child terms with annotated genes: maintenance of gastrointestinal epithelium (6)
